Organism: Homo sapiens
Source: Harmonizome dataset GO Biological Process Annotations
Set type: biological process
Association: gene-biological process associations from curated gene annotations
Measurement: association by literature curation

Genes (8):
- ACVRL1 (activin A receptor like type 1)
- ANKRD17 (ankyrin repeat domain 17)
- CDH5 (cadherin 5)
- DDIT3 (DNA damage inducible transcript 3)
- LYL1 (LYL1 basic helix-loop-helix family member)
- MMP2 (matrix metallopeptidase 2)
- RECK (reversion inducing cysteine rich protein with kazal motifs)
- S1PR1 (sphingosine-1-phosphate receptor 1)

Gene list: blood vessel maturation
A developmental process, independent of morphogenetic (shape) change, that is required for a blood vessel to attain its fully functional state. (Gene Ontology, GO_0001955)
Link: http://amigo.geneontology.org/amigo/term/GO:0001955
